Oncorhynchus mykiss: curated Gene Ontology annotations (part 4 of 5)
Source: UniProt-GOA
Evidence codes: EXP inferred from experiment; IC inferred by curator; IDA direct assay; IMP mutant phenotype; IPI physical interaction; ISS sequence or structural similarity; NAS non-traceable author statement; ND no data; TAS traceable author statement

cell population proliferation (biological process, GO:0008283)
- Q5FXK5: involved in, IDA (occurs in fibroblast) PMID:9054425
- A0A060Y7E5: involved in, IDA (occurs in fibroblast) PMID:9054425

cell surface receptor signaling pathway via JAK-STAT (biological process, GO:0007259)
- il6: involved in, IDA (occurs in macrophage) PMID:21704380; involved in, IMP (occurs in macrophage) PMID:21704380
- ifng2: involved in, IDA PMID:20353564
- IFNgamma2: involved in, IDA PMID:20353564
- ifng: involved in, IDA PMID:20353564
- IL6 (Interleukin-6): involved in, IDA (occurs in macrophage) PMID:21704380; involved in, IMP (occurs in macrophage) PMID:21704380
- LepR: involved in, IDA (occurs in hepatocyte) PMID:24797628
- LepRtr3: involved in, IDA (occurs in hepatocyte) PMID:24797628
- IFNgamma1: involved in, IDA PMID:20353564
- A0A060YRU3: involved in, ISS
- prl: involved in, ISS

cellular response to UV-B (biological process, GO:0071493)
- CRIP1: involved in, ISS

cellular response to antibiotic (biological process, GO:0071236)
- CRIP1: involved in, ISS

cellular response to cytokine stimulus (biological process, GO:0071345)
- cd209A (C-type lectin domain-containing protein): involved in, IDA (occurs in leukocyte; occurs in head kidney; has participant UniProtKB:E7FKY2) PMID:26279216

cellular response to estradiol stimulus (biological process, GO:0071392)
- myod1: involved in, ISS

cellular response to heat (biological process, GO:0034605)
- HSP90BA: involved in, IDA (occurs in liver; occurs in hepatocyte; occurs in heart) PMID:20483255
- vgt: involved in, IDA (occurs in egg cell) PMID:26774351
- HSP90BB: involved in, IDA (occurs in liver; part of hepatocyte) PMID:20483255
- HSP70a: involved in, IDA (occurs in liver; occurs in heart) PMID:20483255
- vtg1: involved in, IDA (occurs in egg cell) PMID:26774351
- HSP70b: involved in, IDA (occurs in liver; occurs in heart) PMID:20483255

cellular response to hypoxia (biological process, GO:0071456)
- ngb1: involved in, ISS
- ngb2: involved in, ISS

cellular response to interleukin-1 (biological process, GO:0071347)
- il6: involved in, IDA (occurs in macrophage) PMID:21704380
- IL6: involved in, IDA (occurs in macrophage) PMID:21704380

cellular response to lipopolysaccharide (biological process, GO:0071222)
- il6: involved in, IDA (occurs in macrophage) PMID:21704380
- cd209A: involved in, IDA (occurs in leukocyte; occurs in head kidney) PMID:26279216
- IL6: involved in, IDA (occurs in macrophage) PMID:21704380

cellular response to steroid hormone stimulus (biological process, GO:0071383)
- nr3c1: involved in, ISS

cellular response to virus (biological process, GO:0098586)
- IFN2 (Type I interferon 2): involved in, IDA PMID:17785823
- IFN1: involved in, IDA PMID:17785823

chloride transport (biological process, GO:0006821)
- A0A0A7HG43: involved in, IDA PMID:25446148

complement activation (biological process, GO:0006956)
- c9: involved in, ISS
- c8b: involved in, ISS

complement activation, GZMK pathway (biological process, GO:0160257)
- c3: involved in, ISS
- c8b: involved in, ISS

complement activation, alternative pathway (biological process, GO:0006957)
- c3: involved in, ISS

complement activation, classical pathway (biological process, GO:0006958)
- c3: involved in, ISS

complement activation, lectin pathway (biological process, GO:0001867)
- c3: involved in, ISS

complement-dependent cytotoxicity (biological process, GO:0097278)
- Q90XS7: involved in, IDA PMID:7204972

cortisol metabolic process (biological process, GO:0034650)
- Q7SZK9: involved in, IDA (has input cortisol; has output cortisone)

cortisol secretion (biological process, GO:0043400)
- IL1B1S: involved in, IDA PMID:12379511
- il1b: involved in, IDA PMID:12379511

cytoplasmic translation (biological process, GO:0002181)
- rps6: involved in, ISS

defense response to Gram-negative bacterium (biological process, GO:0050829)
- CATH-1a: involved in, IMP PMID:16041021
- NOS2: involved in, IDA (occurs in liver; occurs in head kidney) PMID:10938256
- FRIH (Ferritin): involved in, IDA (occurs in spleen) PMID:25849251
- ATP5J (ATP synthase peripheral stalk subunit F6, mitochondrial): involved in, IDA (occurs in spleen) PMID:25849251
- iNOS: involved in, IDA (occurs in liver; occurs in head kidney) PMID:10938256
- CATH-1: involved in, IMP PMID:16041021
- Q49TP2: involved in, IMP PMID:16041021
- H6 (Nonhistone chromosomal protein H6): involved in, IDA PMID:12713443
- LOC110534497 (High mobility group protein B2): involved in, ISS (occurs in spleen; occurs in kidney); involved in, ISS (occurs in leukocyte; occurs in spleen; occurs in kidney)
- PSA1 (Proteasome subunit alpha type): involved in, IDA (occurs in spleen) PMID:25849251
- CD209 (C-type lectin domain-containing protein): involved in, IDA (occurs in spleen) PMID:25849251
- P02315: involved in, IDA PMID:12713443
- il13Ra1A (Type I cytokine receptor cytokine-binding domain-containing protein): involved in, IDA (occurs in spleen) PMID:25849251
- casp1b (Caspase family p20 domain-containing protein): involved in, IDA (occurs in macrophage) PMID:25477241

defense response to Gram-positive bacterium (biological process, GO:0050830)
- CATH-1a: involved in, IMP PMID:16041021
- H2A: involved in, IDA PMID:12164782
- CATH-1: involved in, IMP PMID:16041021
- fau (Small ribosomal subunit protein eS30): involved in, IDA PMID:12147245
- Q49TP2: involved in, IMP PMID:16041021
- H6: involved in, IDA PMID:12713443
- P02264: involved in, IDA PMID:12164782
- P02315: involved in, IDA PMID:12713443

defense response to bacterium (biological process, GO:0042742)
- c3: involved in, IDA PMID:8710907
- Q9DDV9: involved in, IDA PMID:8710907
- Q98977: involved in, IDA PMID:8710907

defense response to virus (biological process, GO:0051607)
- IFN1: involved in, IDA PMID:24244163; involved in, IDA PMID:17785823
- IFN2: involved in, IDA PMID:17785823
- Q5U778 (Type I interferon): involved in, IDA PMID:24244163
- L7UKG5: involved in, IDA PMID:24353268
- ifna3: involved in, IDA PMID:24244163

eating behavior (biological process, GO:0042755)
- lep: involved in, IDA PMID:18539064

erythrocyte aggregation (biological process, GO:0034117)
- stl1: involved in, IMP PMID:9668106
- stl2: involved in, IMP PMID:9668106

estrogen biosynthetic process (biological process, GO:0006703)
- cyp19b: involved in, IDA PMID:6961480
- 3 beta-HSD: involved in, IMP PMID:8070583
- cyp19A: involved in, IDA (occurs in granulosa cell layer; happens during vitellogenesis) PMID:1543534

estrogen receptor signaling pathway (biological process, GO:0030520)
- esr1: involved in, IDA PMID:7789614; involved in, IMP PMID:12130562

fatty acid elongation (biological process, GO:0030497)
- ELOVL5: involved in, IMP PMID:25311171
- Elovl2: involved in, IMP PMID:25311171

follicle-stimulating hormone signaling pathway (biological process, GO:0042699)
- TSHR: involved in, IMP PMID:19467235

gamete generation (biological process, GO:0007276)
- piwil2: involved in, ISS

gene expression (biological process, GO:0010467)
- lep: involved in, IDA PMID:18539064
- LH beta: involved in, IDA PMID:23045716
- FSH beta: involved in, IDA PMID:24194844; involved in, IDA PMID:23045716
- O57399: involved in, IMP PMID:9602142
- GTH alpha: involved in, IDA PMID:24194844; involved in, IDA PMID:23045716

germ-line stem cell population maintenance (biological process, GO:0030718)
- piwil2: involved in, ISS

glucocorticoid biosynthetic process (biological process, GO:0006704)
- star: involved in, ISS

glucose catabolic process (biological process, GO:0006007)
- GK: involved in, ISS

glucose homeostasis (biological process, GO:0042593)
- GK: involved in, ISS
- il6: involved in, ISS
- rps6: involved in, ISS

growth factor dependent regulation of skeletal muscle satellite cell proliferation (biological process, GO:0014843)
- Q5FXK5: involved in, ISS
- A0A060Y7E5: involved in, ISS

growth hormone secretion (biological process, GO:0030252)
- ghrl: involved in, IDA PMID:12970156

hepatocyte proliferation (biological process, GO:0072574)
- il6: involved in, ISS

hormone biosynthetic process (biological process, GO:0042446)
- Q9PT36: involved in, IDA PMID:10082666
- Q9PT38: involved in, IDA PMID:10082666

hyperosmotic salinity response (biological process, GO:0042538)
- Q6VYM5: involved in, IDA (occurs in pharyngeal arch derived gill) PMID:14610032
- IGF1: involved in, IDA PMID:15604305
- Q6VYM8: involved in, IDA (occurs in pharyngeal arch derived gill) PMID:14610032
- gh1: involved in, IDA PMID:15604305
- igf1: involved in, IDA PMID:15604305
- Q6VYM4: involved in, IDA (occurs in pharyngeal arch derived gill) PMID:14610032
- Q6VYM7: involved in, IDA (occurs in pharyngeal arch derived gill) PMID:14610032
- gh2: involved in, IDA PMID:15604305
- Q6VYM6: involved in, IDA (occurs in pharyngeal arch derived gill) PMID:14610032

immune response involved in response to exogenous dsRNA (biological process, GO:1902615)
- il6: involved in, IDA (occurs in macrophage) PMID:21704380
- dhx58: involved in, IMP PMID:21680521
- IL6: involved in, IDA (occurs in macrophage) PMID:21704380
- mda5: involved in, IMP PMID:21680521

innate immune response (biological process, GO:0045087)
- B2MG: involved in, IDA PMID:24607971
- il6: involved in, IMP (occurs in macrophage) PMID:21704380
- dhx58: involved in, IMP PMID:21680521
- H2A: involved in, IDA PMID:12164782
- B2m: involved in, IDA PMID:24607971
- Q3SAU8 (Ig-like domain-containing protein): involved in, IDA PMID:24321527
- IL6: involved in, IMP (occurs in macrophage) PMID:21704380
- mda5: involved in, IMP PMID:21680521
- P02264: involved in, IDA PMID:12164782

interleukin-6-mediated signaling pathway (biological process, GO:0070102)
- il6: involved in, IDA (occurs in macrophage) PMID:21704380; involved in, ISS
- rbtStat3 (Signal transducer and activator of transcription): involved in, IDA (occurs in macrophage) PMID:21704380
- IL6: involved in, IDA (occurs in macrophage) PMID:21704380

intermediate filament organization (biological process, GO:0045109)
- krt18: involved in, ISS

intracellular cholesterol transport (biological process, GO:0032367)
- star: involved in, ISS

intracellular glucose homeostasis (biological process, GO:0001678)
- hif1a: involved in, ISS

intrinsic apoptotic signaling pathway in response to DNA damage (biological process, GO:0008630)
- CRIP1: involved in, ISS

lauric acid metabolic process (biological process, GO:0048252)
- cyp2m1: involved in, IDA (has output omega-hydroxy fatty acid) PMID:9321521; involved in, IMP PMID:9587416
- cyp2k1: involved in, IDA (has output omega-hydroxy fatty acid) PMID:9321521; involved in, IMP (has output omega-hydroxy fatty acid) PMID:11038153

leukocyte migration involved in inflammatory response (biological process, GO:0002523)
- IL8: involved in, IDA PMID:18068225
- IL-8: involved in, IDA PMID:18068225
- LOC110538491: involved in, IDA PMID:18068225

linoleic acid metabolic process (biological process, GO:0043651)
- FD6D: involved in, IMP (has output gamma-linolenic acid; has input linoleic acid) PMID:15465674

lipid catabolic process (biological process, GO:0016042)
- LXR: involved in, IMP (occurs in adipocyte) PMID:22626869

lipid hydroxylation (biological process, GO:0002933)
- cyp2m1: involved in, IDA (has output omega-hydroxy fatty acid) PMID:9321521
- cyp2k1: involved in, IDA (has output omega-hydroxy fatty acid) PMID:9321521; involved in, IMP (has output omega-hydroxy fatty acid) PMID:11038153

liver regeneration (biological process, GO:0097421)
- il6: involved in, ISS

mRNA stabilization (biological process, GO:0048255)
- vip: involved in, ISS

mRNA transcription by RNA polymerase II (biological process, GO:0042789)
- c5ar1: involved in, ISS

macrophage proliferation (biological process, GO:0061517)
- il6: involved in, IDA PMID:21704380
- IL6: involved in, IDA PMID:21704380

magnesium ion homeostasis (biological process, GO:0010960)
- gh1: involved in, ISS
- Q9I829: involved in, ISS
- gh2: involved in, ISS

maintenance of protein location in nucleus (biological process, GO:0051457)
- hsf2: involved in, IMP (occurs in nuclear body) PMID:15023536

meiotic cell cycle (biological process, GO:0051321)
- piwil2: involved in, ISS

mesenchyme migration (biological process, GO:0090131)
- A0A060W386: involved in, ISS
- LOC110491380: involved in, ISS
- LOC110522536: involved in, ISS
- LOC110497758: involved in, ISS

microtubule cytoskeleton organization (biological process, GO:0000226)
- gapdh: involved in, ISS

negative regulation of DNA-templated transcription (biological process, GO:0045892)
- arnt: involved in, IDA PMID:11230806
- ikzf1: involved in, ISS

negative regulation of apoptotic process (biological process, GO:0043066)
- igf1: involved in, ISS
- tp53: involved in, IMP PMID:24270669

negative regulation of appetite (biological process, GO:0032099)
- ghrl: involved in, IDA PMID:19896947

negative regulation of appetite by leptin-mediated signaling pathway (biological process, GO:0038108)
- lep: involved in, IDA PMID:26667900; involved in, IDA PMID:18539064

negative regulation of cardiac muscle cell apoptotic process (biological process, GO:0010667)
- adrb2: involved in, ISS

negative regulation of catecholamine secretion (biological process, GO:0033604)
- Q156E2: involved in, IMP (occurs in posterior cardinal vein; occurs in chromaffin cell; part of response to hypoxia) PMID:17050836

negative regulation of cell population proliferation (biological process, GO:0008285)
- hamp (Hepcidin): involved in, IDA (part of defense response to Gram-negative bacterium; occurs in intracellular anatomical structure) PMID:24794583

negative regulation of cytokine production involved in inflammatory response (biological process, GO:1900016)
- PGRP-L1: involved in, IMP PMID:27991595

negative regulation of epinephrine secretion (biological process, GO:0032811)
- adrb2: involved in, IMP PMID:11927398
- LOC110533312: involved in, IMP PMID:11927398

negative regulation of gene expression (biological process, GO:0010629)
- IFN1: involved in, ISS; involved in, IDA (occurs in ovary) PMID:20356627
- il6: involved in, IDA (occurs in macrophage) PMID:21704380
- Q5U778: involved in, ISS
- ifngr1: involved in, IMP PMID:19454334
- ifng2: involved in, IDA PMID:19454334; involved in, IMP (occurs in head kidney) PMID:17549796; involved in, IMP PMID:24582990
- IFNgamma2: involved in, IDA PMID:19454334; involved in, IMP (occurs in head kidney) PMID:17549796; involved in, IMP PMID:24582990
- IL-1 beta 2 (Interleukin-1): involved in, IDA PMID:19454334
- ifng: involved in, IDA PMID:19454334; involved in, IMP (occurs in head kidney) PMID:17549796; involved in, IMP PMID:24582990
- PGRP-L1: involved in, IMP PMID:27991595; involved in, IMP PMID:24056276
- IL6: involved in, IDA (occurs in macrophage) PMID:21704380
- IFN2: involved in, IDA (occurs in ovary) PMID:20356627
- IFNGR1: involved in, IMP PMID:19454334
- LOC110536401 (Interleukin-1): involved in, IDA PMID:19454334
- IFNgamma1: involved in, IDA PMID:19454334; involved in, IMP (occurs in head kidney) PMID:17549796; involved in, IMP PMID:24582990
- A0A060YRU3: involved in, ISS
- prl: involved in, ISS

negative regulation of gluconeogenesis (biological process, GO:0045721)
- GK: involved in, ISS

negative regulation of intracellular estrogen receptor signaling pathway (biological process, GO:0033147)
- Q6RKQ3: involved in, IMP (has input UniProtKB:P16058) PMID:12130562

negative regulation of intracellular signal transduction (biological process, GO:1902532)
- PGRP-L1: involved in, IMP PMID:24056276

negative regulation of non-canonical NF-kappaB signal transduction (biological process, GO:1901223)
- IL1RL1: involved in, IDA PMID:27776995

negative regulation of nucleotide-binding domain, leucine rich repeat containing receptor signaling pathway (biological process, GO:0070425)
- PGRP-L1: involved in, IMP PMID:27991595

negative regulation of receptor signaling pathway via JAK-STAT (biological process, GO:0046426)
- socs1: involved in, ISS

negative regulation of release of cytochrome c from mitochondria (biological process, GO:0090201)
- igf1: involved in, ISS

negative regulation of signal transduction (biological process, GO:0009968)
- arnt: involved in, IDA PMID:11230806

negative regulation of superoxide anion generation (biological process, GO:0032929)
- lep: involved in, IDA PMID:23932941

negative regulation of testosterone secretion (biological process, GO:2000844)
- gh2: involved in, ISS

negative regulation of type I interferon-mediated signaling pathway (biological process, GO:0060339)
- cish (Cytokine-inducible SH2-containing protein): involved in, ISS
- socs2 (Suppressor of cytokine signaling 2): involved in, ISS
- socs1: involved in, ISS

negative regulation of type II interferon-mediated signaling pathway (biological process, GO:0060336)
- socs2: involved in, ISS
- socs1: involved in, ISS

negative regulation of viral process (biological process, GO:0048525)
- IFN2: involved in, IDA (occurs in ovary) PMID:20356627
- IFN1: involved in, IDA (occurs in ovary) PMID:20356627

neuron apoptotic process (biological process, GO:0051402)
- gapdh: involved in, ISS

neuronal action potential (biological process, GO:0019228)
- kcna2: involved in, ISS

nitric oxide biosynthetic process (biological process, GO:0006809)
- Q156E2: involved in, IMP (occurs in posterior cardinal vein; occurs in chromaffin cell) PMID:17050836

opsonization (biological process, GO:0008228)
- c3: involved in, ISS

otolith mineralization (biological process, GO:0045299)
- Otol1: involved in, ISS

peptidyl-cysteine S-nitrosylation (biological process, GO:0018119)
- nos2: involved in, ISS

peptidyl-cysteine S-trans-nitrosylation (biological process, GO:0035606)
- gapdh: involved in, ISS

phosphorylation (biological process, GO:0016310)
- tollipb (Toll-interacting protein B): involved in, ISS
- tollipa (Toll-interacting protein A): involved in, ISS

positive regulation of D-glucose import across plasma membrane (biological process, GO:0046326)
- Q9I8M1 (Major facilitator superfamily (MFS) profile domain-containing protein): involved in, IDA (occurs in hepatocyte) PMID:11513960
- TNF-alpha: involved in, IDA (occurs in myoblast; occurs in myotube) PMID:21191000

positive regulation of DNA-templated transcription (biological process, GO:0045893)
- arnt: involved in, IDA PMID:11230806

positive regulation of ERK1 and ERK2 cascade (biological process, GO:0070374)
- SSTR1A: involved in, IDA PMID:20732992
- c5ar1: involved in, ISS
- SSTR1B: involved in, IDA PMID:20732992
- D7REY1: involved in, IDA PMID:20732992

positive regulation of androgen secretion (biological process, GO:2000836)
- TSHR: involved in, IMP PMID:19467235

positive regulation of appetite (biological process, GO:0032100)
- ghrl: involved in, ISS

positive regulation of autophagosome maturation (biological process, GO:1901098)
- adrb2: involved in, ISS

positive regulation of axon extension (biological process, GO:0045773)
- vim: involved in, ISS

positive regulation of canonical NF-kappaB signal transduction (biological process, GO:0043123)
- gapdh: involved in, ISS

positive regulation of cardiac muscle cell apoptotic process (biological process, GO:0010666)
- adrb2: involved in, ISS

positive regulation of cardiac muscle cell contraction (biological process, GO:0106134)
- adrb2: involved in, ISS

positive regulation of cartilage development (biological process, GO:0061036)
- IGF1: involved in, IDA PMID:8536933
- igf1: involved in, IDA PMID:8536933

positive regulation of cell population proliferation (biological process, GO:0008284)
- igf2: involved in, ISS

positive regulation of corticotropin secretion (biological process, GO:0051461)
- B9VJ17 (Arginine vasotocin): involved in, IDA (occurs in pars distalis of adenohypophysis) PMID:8988522

positive regulation of epithelial cell proliferation (biological process, GO:0050679)
- c5ar1: involved in, ISS

positive regulation of estradiol secretion (biological process, GO:2000866)
- LHCGR: involved in, IMP PMID:19467235
- TSHR: involved in, IMP PMID:19467235

positive regulation of female gonad development (biological process, GO:2000196)
- LHCGR: involved in, IMP PMID:19467235
- TSHR: involved in, IMP PMID:19467235

positive regulation of gene expression (biological process, GO:0010628)
- CEBPB: involved in, IMP PMID:12130562
- ghrl: involved in, IDA (occurs in phagocyte) PMID:16614381
- IFN1: involved in, IDA PMID:24244163; involved in, ISS; involved in, IDA PMID:17785823
- NOD1 (Nucleotide-binding oligomerization domain-containing protein 1): involved in, IMP (part of response to molecule of bacterial origin; has input gamma-D-glutamyl-meso-diaminopimelic acid) PMID:26876355
- hsf2: involved in, IDA PMID:15023536
- il6: involved in, IDA (occurs in macrophage) PMID:21704380
- Q6RKQ3: involved in, IDA PMID:26108487; involved in, IDA PMID:12914532; involved in, IMP PMID:18483153
- il21 (Interleukin-21): involved in, IDA (occurs in adipose tissue of abdominal region; occurs in spleen; occurs in head kidney) PMID:21160047
- IFN2: involved in, IDA PMID:17785823; involved in, IDA (occurs in ovary) PMID:20356627
- IL1B1S: involved in, IDA (occurs in macrophage) PMID:21704380; involved in, IDA (occurs in macrophage) PMID:11498242
- Q5U778: involved in, IDA PMID:24244163; involved in, ISS
- ifngr1: involved in, IMP PMID:19454334
- pou1f1: involved in, IDA (occurs in pituitary gland) PMID:8226986
- ifng2: involved in, IDA PMID:20353564; involved in, IDA PMID:18805586; involved in, IDA PMID:19454334
- lep: involved in, IDA (occurs in hypothalamus) PMID:26667900
- il-2 (Interleukin): involved in, IDA (occurs in head kidney; occurs in leukocyte) PMID:19540920
- A5X2V9: involved in, IMP PMID:12130562
- IFNgamma2: involved in, IDA PMID:20353564; involved in, IDA PMID:18805586; involved in, IDA PMID:19454334
- IL-1 beta 2: involved in, IDA PMID:19454334
- A0A060W386: involved in, ISS (has input UniProtKB:E1C3A6)
- tnf (Lymphotoxin-alpha): involved in, IDA PMID:12818638
- ifng: involved in, IDA PMID:20353564; involved in, IDA PMID:18805586; involved in, IDA (occurs in head kidney; occurs in macrophage) PMID:16081820
- PGRP-L1: involved in, IMP PMID:27991595
- IL4/13A (Interleukin 4/13A): involved in, IDA (occurs in leukocyte; occurs in head kidney; has input UniProtKB:L0N7P8) PMID:26279216
- IL-2B (Interleukin): involved in, IDA (occurs in head kidney; occurs in leukocyte) PMID:19540920
- IL6: involved in, IDA (occurs in macrophage) PMID:21704380
- il22 (Interleukin-22): involved in, IDA PMID:21514178
- gh1: involved in, IMP (occurs in phagocyte) PMID:16614381
- LXR: involved in, IMP (occurs in adipocyte) PMID:22626869
- il-17A (Interleukin 17 isoform A): involved in, IDA PMID:23147036
- IFNGR1: involved in, IMP PMID:19454334
- LOC110491380: involved in, ISS (has input UniProtKB:E1C3A6)
- LOC110536401: involved in, IDA PMID:19454334
- il-21 (Interleukin-21): involved in, IDA (occurs in adipose tissue of abdominal region; occurs in spleen; occurs in head kidney) PMID:21160047
- IL-2A (Interleukin): involved in, IDA (occurs in head kidney; occurs in leukocyte) PMID:19540920
- il-22 (Interleukin-22): involved in, IDA PMID:21514178
- gh2: involved in, IMP (occurs in phagocyte) PMID:16614381
- IFNgamma1: involved in, IDA PMID:20353564; involved in, IDA PMID:18805586; involved in, IDA (occurs in macrophage; occurs in head kidney) PMID:16081820
- nr3c2: involved in, IDA PMID:26108487
- nr3c1: involved in, IDA PMID:26108487; involved in, IDA PMID:12914532
- LOC110522536: involved in, ISS (has input UniProtKB:E1C3A6)
- LOC110508995 (Receptor-interacting serine/threonine-protein kinase 2): involved in, IMP (part of response to molecule of bacterial origin; has input gamma-D-glutamyl-meso-diaminopimelic acid) PMID:26876355
- il1b: involved in, IDA (occurs in macrophage) PMID:21704380; involved in, IDA (occurs in macrophage) PMID:11498242
- IFNGR2: involved in, IMP PMID:19454334
- A0A060YRU3: involved in, ISS
- TNF-alpha: involved in, IDA PMID:12818638
- LOC110497758: involved in, ISS (has input UniProtKB:E1C3A6)
- ifna3: involved in, IDA PMID:24244163
- il15 (Interleukin): involved in, IDA (occurs in leukocyte) PMID:17641013
- prl: involved in, ISS

positive regulation of glycogen biosynthetic process (biological process, GO:0045725)
- GK: involved in, ISS

positive regulation of granulocyte chemotaxis (biological process, GO:0071624)
- Q90XS7: involved in, IDA (occurs in granulocyte) PMID:14688343
- c5ar1: involved in, IDA (occurs in granulocyte) PMID:14688343

positive regulation of insulin secretion (biological process, GO:0032024)
- GK: involved in, ISS

positive regulation of interleukin-8 production (biological process, GO:0032757)
- CATH-1a: acts upstream of or within positive effect, IDA PMID:25876762
- Q49TU6: acts upstream of or within positive effect, IDA PMID:25876762
- CATH-2A: acts upstream of or within positive effect, IDA PMID:25876762
- CATH-1: acts upstream of or within positive effect, IDA PMID:25876762
- Q49TP2: acts upstream of or within positive effect, IDA PMID:25876762

positive regulation of leukocyte chemotaxis (biological process, GO:0002690)
- Q9PT03 (Chemokine interleukin-8-like domain-containing protein): involved in, IDA PMID:14550667
- IL1B1S: involved in, IDA PMID:11759040
- Q9PT05 (Chemokine interleukin-8-like domain-containing protein): involved in, IDA PMID:14550667
- Q90XS7: involved in, IDA (occurs in leukocyte) PMID:15276608
- Q9PT04 (Chemokine interleukin-8-like domain-containing protein): involved in, IDA PMID:14550667
- c5ar1: involved in, IMP (results in movement of B cell; results in movement of granulocyte) PMID:15034053
- Q9PT06 (Chemokine interleukin-8-like domain-containing protein): involved in, IDA PMID:14550667
- Q9PT07 (Chemokine interleukin-8-like domain-containing protein): involved in, IDA PMID:14550667
- Q9W691 (Chemokine interleukin-8-like domain-containing protein): involved in, IDA PMID:14550667
- il1b: involved in, IDA PMID:11759040

positive regulation of leukocyte proliferation (biological process, GO:0070665)
- prl: involved in, IDA PMID:11165044
